Kinase: RPS6KA2 (ribosomal protein S6 kinase A2)
Species: Homo sapiens
Database: KEA3, mentha library
Content: binding partners from mentha

Interacting proteins (32):
- ALOX5 (arachidonate 5-lipoxygenase)
- BRAF (B-Raf proto-oncogene, serine/threonine kinase)
- CREBBP (CREB binding lysine acetyltransferase)
- CSNK2B (casein kinase 2 beta)
- FAT1 (FAT atypical cadherin 1)
- FGFR2 (fibroblast growth factor receptor 2)
- FLNC (filamin C)
- FOS (Fos proto-oncogene, AP-1 transcription factor subunit)
- FYN (FYN proto-oncogene, Src family tyrosine kinase)
- GRSF1 (G-rich RNA sequence binding factor 1)
- HSP90AA1 (heat shock protein 90 alpha family class A member 1)
- HSP90AB1 (heat shock protein 90 alpha family class B member 1)
- IL17RA (interleukin 17 receptor A)
- IRGC (immunity related GTPase cinema)
- JUN (Jun proto-oncogene, AP-1 transcription factor subunit)
- MAPK1 (mitogen-activated protein kinase 1)
- MAPK3 (mitogen-activated protein kinase 3)
- MISP (mitotic spindle positioning)
- NQO2 (N-ribosyldihydronicotinamide:quinone dehydrogenase 2)
- PKM (pyruvate kinase M1/2)
- PRKCA (protein kinase C alpha)
- PRKCE (protein kinase C epsilon)
- RPS6 (ribosomal protein S6)
- RPS6KA1 (ribosomal protein S6 kinase A1)
- RPS6KA2 (ribosomal protein S6 kinase A2)
- SHROOM3 (shroom family member 3)
- SPRED2 (sprouty related EVH1 domain containing 2)
- STRADB (STE20 related adaptor beta)
- STXBP2 (syntaxin binding protein 2)
- SYK (spleen associated tyrosine kinase)
- TRIM11 (tripartite motif containing 11)
- ZMYM5 (zinc finger MYM-type containing 5)
